microRNA set: 1700001K19Rik
Species: Mus musculus
Database: miEAA, miRTarBase mature

microRNAs (4):
mmu-miR-764-5p, mmu-miR-693-3p, mmu-miR-466f-5p, mmu-miR-696
